Transcription factor: HOXB6 (homeobox B6)
Species: Homo sapiens
Database: ChEA3 tissue library, endocrine glands
Content: genes co-expressed with the factor in samples of this tissue

Co-expressed genes (300):
CSDC2, PLXNB3, LSP1, ABCF3, AADAC, DBH, SLC6A2, INSM1, VEGFD, FAM163B, RP11-295K3.1, FEV, HSPB7, HSPB6, GML, HOXA10, TFAP2B, SREBF1, TH, VTN, SFRP5, UNC5A, MYO7A, PHOX2A, NXPH1,
VWA5B2, ASPDH, CALY, ADGRA1, STAT5B, PTH1R, PKD1, NTRK1, USP35, NSG2, KCNQ2, RUNDC3B, PPFIA2, WHRN, FAM43B, NEFM, CACNA1E, CALR4P, PLCB3, DNER, ABCC3, SORCS3, SLC37A2, C2CD2, CRP,
PDE2A, ADAMTSL2, MICALL2, NGB, STAB1, MLXIPL, PHYHIP, CHD5, NDRG4, SEC14L1, ST3GAL4, TCIRG1, CYP11B2, CHGB, ALAD, INSRR, BABAM2, TRIB2, REG1B, SDC3, PNMT, KNDC1, ALKAL2, DDR2, PRKCA,
CRYBA2, NCKAP5L, REG1A, NECAB3, ACAP3, LAMC3, NFASC, CYP11B1, SH3RF3, ALLC, SEZ6L, TMEM179, TNS2, CELF3, CYP21A1P, KIAA0930, DACT2, STARD10, SST, MUC6, COBLL1, ME3, KCNK9, FOSL2, ANO8,
KCNN2, CRNN, CAMK1, INS, GASK1B, SEMA3B, CBLN4, F10, MINAR1, FAM135B, GAREM1, GHRHR, AC009336.19, FABP6, MAP3K5, RP5-837I24.1, TMOD1, C1orf21, ABCB1, HGF, PID1, NADK, RGN, GPC1, EPHX1,
ADRA2B, ST8SIA3, ASIC4, RP11-665C14.1, RGS2, GPAM, GRID2, PALMD, KCNJ5, CTD-3105H18.16, KCNK3, RAB31, AKR7A3, ALAS1, JAM3, C14orf132, VPS9D1, IFITM10, PTGDS, CD14, MYO9B, RTL1, NR5A1, STEAP4, SEPTIN4,
KRT9, PLD1, SLC16A9, FCN2, TNXA, EMILIN1, FAM177B, VAT1L, FERMT1, TSPYL2, RIMS2, PPP1R1B, TBC1D4, COQ8A, C1RL, COL22A1, PPP1R3G, RTEL1, GNAO1, AKR1B1, MAOB, PDE8A, KLHL4, PLA2G12AP1, RAPGEF4,
LRRC4B, ADGRB1, VSIG8, MC5R, MTND1P14, RP11-989E6.11, CLUH, HAND2, PDZRN3, FBLN5, GAL3ST2, KCNK2, SEMA6A, MRAP2, EPHA8, HTR2B, AOX1, SLC47A1, SYNPO, MS4A6E, ARHGEF40, ZNF275, CTIF, COLEC11, SLC23A2,
ZNF469, KIF26A, REXO1, C1QTNF8, VSTM2L, ADAMTS2, CNTN1, SHISA7, MSC, STAT5A, HSD3BP2, TRPM2, MOXD1, PLEKHO1, MTND6P5, SLED1, AC007559.1, SLC18A1, GOLM1, VEPH1, DMPK, C7, C1R, EVX1, CHRNA3,
KAT2A, CYB561A3, KLK3, GATA6, C1QTNF1, KB-1183D5.16, RP11-112J1.3, FTOP1, KLF14, EGFLAM, RP4-559A3.7, PKDCC, MSNP1, GKN1, AC097533.1, PDGFD, CES5A, SLC38A11, RP11-206F17.2, GHRH, PPP1R14BP2, RCOR2, HAND1, RNF126P1, MS4A14,
ALPL, ASAP3, SRPX, RSL24D1P1, FBXL7, CACNG3, SHISA8, PAICSP4, HSD3B2, DEFA5, ABHD17AP4, DHX58, KRT20, PBX2P1, C19orf18, TMEM200C, CNR1, NAP1L1P2, PAQR5, PAK5, FADS2, BEGAIN, C11orf96, ADAMTS10, KCNG3,
AC069368.3, SHC3, HSF4, ATP2B3, SYBU, MERTK, PHKA1P1, ALDH1L1, RASSF3, ITIH4, SLITRK4, CREBL2, RIPOR3, EPHB4, KCTD3, ERN1, QPCT, SCG2, IL27, CPLX2, APOE, HOXC5, PON1, ATP4A, BRAT1
